Organism: Caenorhabditis elegans
Source: Alliance of Genome Resources curated wild-type expression

Genes expressed here (4):
- egl-18 (Putative transcription factor egl-18): (Nematoda Life Stage, in situ reporter) PMID:11532911
- elt-6 (Transcription factor elt-6): (Nematoda Life Stage, in situ reporter) PMID:11532911
- ten-1 (EGF-like domain-containing protein;Teneurin-1;Tox-GHH domain-containing protein): (Nematoda Life Stage, in situ reporter) PMID:15936327
- unc-130 (Forkhead box protein unc-130): (Nematoda Life Stage, immunohistochemistry) PMID:11018015

Structure: ABplaapapa
embryonic cell
Identifier: WBbt:0006120
Parent terms: is a embryonic cell
